# Germinal center cell, Spleen

Organism: Mus musculus
Source: CellMarker 2.0
Tissue: Spleen
Condition: normal

Marker genes (3):
- GL7: experiment (PMID 33912182)
- Mki67 (antigen identified by monoclonal antibody Ki 67): reported as Ki67; experiment (PMID 33912182)
- PNA: experiment (PMID 33912182)

Papers: A Novel Image Analysis Approach Reveals a Role for Complement Receptors 1 and 2 in Follicular Dendritic Cell Organization in Germinal Centers. Frontiers in immunology 2021 (PMID 33912182)
